Organism: Mus musculus (genes given as human orthologs)
Source: Harmonizome dataset Allen Brain Atlas Adult Mouse Brain Tissue Gene Expression Profiles
Set type: tissue
Association: gene-tissue associations by differential expression of gene across tissues
Measurement: gene expression by in situ hybridization

High expression (204):
PTGER2, PLCXD3, ANKK1, FEN1, PRDX2, SPX, TSHR, NPAS1, TRIM40, HEXD, VN1R4, ASPSCR1, GJD3, TTC23L, SPSB2, NFKBIB, IDI1, STC2, RHCG, CERCAM, APLN, SARS2, SLC4A9, REG3A, C19orf81,
TFF3, BCHE, AWAT2, TMIGD1, GPAA1, EEF1A1, WDR11, WNT2, CRYGD, ACSM2A, FKBP11, PEG3, PLXNA1, RNF113A, ANKRD17, KLK10, CAND1, CSN2, AQP2, YTHDC2, NUDT11, MS4A8, ZBTB25, CA1, CREBRF,
SPDEF, RRAGA, EPB41L4A, APOH, TMEM86B, TMEM65, GPAT3, CTPS2, IGSF10, FREY1, TVP23A, ALDOC, HNF1A, PKP1, PTER, S100A9, COLGALT2, NEUROD4, LENG1, PRR14L, RAC3, KCNK5, NPNT, IPO8, PMS1,
UTS2R, RBM46, OR4B1, NEUROG1, S100G, IRX4, SIMC1, TNKS, FIRRM, SIRT1, COXFA4L2, SGO1, FYTTD1, RUNX2, BTBD2, UBE3D, ARL6IP1, UBE2U, GAMT, ZFTRAF1, TENT4A, COASY, SLC6A2, ZNF592, STK40,
OR4C3, TGFBR2, RPL31, GRXCR1, EGFLAM, KCNJ1, KCNG2, PPP2R2D, LRRC75B, PEX6, CCDC66, SPAG11B, CRYGB, PALS2, CMC1, MIEF2, PDCL3, RUVBL2, PLIN3, OR52L1, ASXL1, EYA3, CRYGN, SOX9, YWHAQ,
GPSM1, DISP2, CLK3, RPS4Y1, GRAMD2A, RPP30, RPS18, RNF38, ARHGEF10, KAT2B, IRX3, RPS20, SPATA33, GPC5, RPL37, SUN3, BRIX1, RPS6, AP1M2, SPCS1, MRE11, PWWP2B, ARL14EPL, MRPS33, TPD52L3,
ERGIC2, CNGB3, USP6NL, BATF3, SLC5A7, EN1, GRK1, ZNF394, TMEM80, NUBP1, NOX3, RETSAT, FMO3, HEXIM2, INS, TAS2R16, HSF2BP, FCRLA, GMPPA, FCHSD2, DOCK7, RAB33B, GP2, TYRP1, GSDME,
PPARGC1A, CYSRT1, SERPINE1, TNFSF14, PIGQ, EEF1E1, USP9X, NMRK2, NICN1, PHLDA2, OGG1, SDHAF2, MYRF, TMX4, METTL27, SURF2, TULP4, DUSP22, PRP4K, RWDD1, NT5C1B, HCFC1R1, SLC10A2, UBE2E1, AKAP8,
EXOC2, HCCS, RPGRIP1L, PAQR5

Low expression (207):
PRELID2, PPIL6, SIM1, MFSD2B, KLF11, MS4A2, ALG9, DENND10, PSMD8, GPR15, CKAP2L, ARID5A, PLEK, RAB3D, TP53RK, EXOC6, NALCN, STOML3, MKRN1, RNF2, LRRK2, WDR86, RNF169, MAGT1, C12orf60,
OR4E2, REM1, ANKDD1B, TRARG1, CRTC2, RMDN3, CCDC27, STXBP2, KLHL3, AQR, ACVR2A, PLA2G3, ULBP1, MMP21, ACSS3, PKD1L3, CYSLTR2, CNOT8, RTN4RL1, CFAP299, DEGS2, HDC, KDM8, ERCC8, CFLAR,
INHBC, SENP1, TM9SF1, LYSET, ACVR1C, L3HYPDH, DPPA2, SH3PXD2A, ITGB5, C9orf40, RHOBTB2, KRT1, DMRTB1, BTG3, STMND1, ANKRD65, HAUS1, CNTLN, PKD1L2, RTP2, AP1S3, ZNF354A, LIPN, CCT6B, KCNV1,
SLCO6A1, UBE2T, DDX6, ARL15, ACAP3, ZNF473, RAMP1, PRKD2, DLGAP1, PRRX1, RBP3, NDP, TFAP2E, SRPK3, ITGA8, MYBPC2, FBXO6, TMEM107, FAM217B, HTR5A, OIP5, RIC1, RMDN2, B3GNT3, HK3,
GBP5, CD109, ZNF697, MORN3, PARP9, SWSAP1, OR56A4, C11orf65, PHF21B, LIPG, SERPINB9, DNMT3L, NUPR1, CCDC121, GATA6, EIF4EBP3, SPEF2, CCNA1, CPA3, CARM1, SPATA31G1, THRB, SLC26A2, HOXA7, ZNF182,
BICC1, PTPN4, IVNS1ABP, REG3G, FJX1, UCMA, RBM44, APEX2, BOC, PTPRR, RFX2, LOC102288414, BSX, PPP1CA, MIDN, DNAH2, HOXD13, ZPBP, MAGEB18, CLDN19, COL27A1, ADTRP, HAUS4, G2E3, PRKCA,
WNT3, NCF4, ADAM20, P2RX2, TCFL5, ISLR2, CINP, PUDP, NPAS2, SLC5A9, ANKRD34A, MATN2, WBP2NL, SLC24A4, ANGPT2, DNASE1, IGFBP1, IFIT1B, ECHDC2, TSPEAR, ZDHHC6, FRAS1, USB1, CCDC28B, ESYT3,
NAA20, TNS4, MBD2, RNFT1, TICAM1, ISLR, INMT, MRPS18C, HSCB, CFAP141, SYT8, APOBEC3B, ACAP2, CCN4, GSC2, DAPK2, TYROBP, FOXO1, PCK2, EMC2, MCM4, YPEL1, PLAC1, PLA2G2F, HLF,
ALPI, STOM, AMER3, IFI44L, ZFP69, RALGAPB, ATAD2

Gene set: Pedunculopontine nucleus
